PMC9528985-supp Gr.276591.122 Supplemental Table S6.xlsx-Chd8 Up-Hgnc Symbol
Homo sapiens, Enrichr library Rummagene signatures

Study: PMC9528985
Set type: gene sets mined from supplementary tables of open-access papers
Resource: https://rummagene.com/

Labelled up (334):
ABCC4, ABHD3, ABI3BP, ACAN, ACTN1, ACVR1C, ADAMTS8, ADGRE2, ADGRE5, ADGRF5, ADGRG6, ADM, AGT, ALDH1L1, ALDOC, ALKAL2, AMOTL1, ANGPT1, ANGPTL2, ANKRD50, AOX1, APOBR, AQP4, ARHGAP31, ARHGAP6,
ARHGEF26, ASB7, ASPNAT, ATOSB, ATP13A3, ATP8A2, ATXN1L, ATXN3, BHLHE22, BOC, C4A, C4B, C4B_2, CA8, CALCRL, CALD1, CAMTA1, CAST, CAVIN3, CC2D1B, CCDC3, CCN3, CCNT1, CD24, CD38,
CD44, CDC27, CDKL5, CDYL, CEBPZ, CELF1, CENPQ, CFAP251, CFAP90, CHSY1, CLDN12, CNKSR2, CNN3, COL9A3, COQ7, CROT, CRTAP, CST3, CTNNA1, DENND11, DENND4A, DIO2, DLG2, DNAH10, DNAJC3,
DRC1, DSTN, DYNC1LI2, DYSF, EAF1, EBF2, ECE1, ECRG4, EDEM1, ELL2, EMILIN1, ENTPD7, EPAS1, ERCC6L2, ETV5, F3, FAM107A, FAM163A, FCHSD1, FCRL3, FCRL5, FILIP1, FLNC, FMN2, FMO1,
FOXP2, GADD45A, GCLM, GDF9, GFAP, GGNBP2, GLI3, GLP1R, GLRA3, GLYCTK, GPCPD1, GPR149, GPR37L1, GRAMD2B, GSN, GSTM1, GSTM5, H1-2, HDAC9, HFE, HMOX1, HOPX, HSD11B1, HSPB8, HTR1A,
ID4, IKZF5, IL13RA1, IL1RAP, IL34, INTS6, IQCJ-SCHIP1, IQGAP2, IRAK2, ITGA6, ITGB1, ITGB3, ITPRID2, JCAD, JPH1, JUP, KAT2B, KCNA4, KCNAB1, KCNG4, KCNJ10, KCNJ16, KCTD15, KDM4C, KDM5A,
KDM8, KIAA1191, KLHL2, KLHL20, KLHL4, KNOP1, KRAS, KRCC1, KRT10, KRT222, KRT9, LDLR, LEPR, LGI4, LIMCH1, LRP4, LRP8, LXN, LYRM1, MAN1A1, MAP2K1, MAP3K15, MAPRE1, MASTL, MCC,
MFAP3L, MFSD2A, MGLL, MICAL2, MINDY2, MMAB, MOB1A, MOSPD1, MPDZ, MPHOSPH10, MSN, MT1X, MT2A, MTF1, MTF2, MYO1E, NAA16, NAF1, NEB, NEFH, NEK7, NES, NET1, NHERF1, NIBAN1,
NOL8, NOS1AP, NSUN3, NUP93, OPLAH, OSMR, OSTN, OTUD1, OXTR, PACSIN2, PALMD, PAM, PAPSS2, PAQR8, PARM1, PCYT1A, PDCD11, PDE1A, PDLIM1, PDLIM5, PEX5L, PHF20L1, PHKA1, PI15, PIK3R6,
PLA2G7, PLAT, PLEKHA1, PLEKHG1, PLXDC2, PPIG, PRICKLE1, PRPF40A, PRSS35, PTGS1, PTGS2, PTK2B, PTN, PYGM, RAB40A, RAB40AL, RAB40B, RBM6, RBPJ, RFC4, RGS14, RHBDD1, RHCG, RIDA, RIN1,
RNF169, RNF6, RPS6KA6, RSPH4A, RSPO2, RSPO3, RTP2, S100B, SAT1, SCAI, SCAMP2, SCD, SCRG1, SEC14L2, SELENOP, SENP2, SERP1, SERPINB1, SGMS2, SH3D19, SLC1A2, SLC30A1, SLC38A9, SLC39A14, SLC44A1,
SLC4A2, SLC4A4, SLC5A7, SLC7A11, SLCO1C1, SNAP29, SORBS2, SP4, SPAAR, SPAG5, SPART, SPECC1, SPRED3, SPSB1, SRXN1, ST13, ST13P4, ST13P5, SUN2, SYNJ2, TACC1, TACC3, TAF4B, TAGLN, TGFB1I1,
THRSP, TIMP4, TLR7, TMC6, TMCC1, TMED5, TMEM47, TMOD1, TMTC2, TNC, TNN, TOGARAM2, TPK1, TPP2, TRAK2, TRAPPC2, TRDN, TRIB2, TRIL, TRIM56, TRPS1, UNC5C, USP45, VGF, VIP,
WDR25, WWTR1, ZBTB18, ZBTB20, ZC3H12B, ZCWPW1, ZNF446, ZNF646, ZNF780A
